airway submucosal gland ciliated duct cell, lung
Homo sapiens, Human Reference Atlas ASCT+B tables

Located in: ciliated ducts of bronchial submucosal gland
Organ: lung

Gene markers (10):
CDH1, DYNLRB2, ELF3, EPCAM, FOXJ1, FXYD3, RSPH1, TSPAN1, TUBA1A, TUBB4B

Protein markers (2):
- FOXJ1 (forkhead box J1)
- TUBA1A (tubulin alpha 1a)
